microRNA set: GAUUGUC
Species: Homo sapiens
Database: miEAA, miRBase Seed family mature

microRNAs (3):
- hsa-miR-219a-5p
- hsa-miR-4782-3p
- hsa-miR-6766-3p
